Factor: TBP (TATA-box binding protein) (part 5 of 9)
Species: Homo sapiens
Database: GTRD 20.06
Method: at least one ChIP-seq meta-cluster of the factor in the promoter, -1000 to +100 bp from the transcription start site

Bound genes, continued:
LOC100506405, SLC28A2-AS1, MAPT, SLC60A2-DT, ZBTB9, BCL7B, TGIF2, LOC124900522, SETDB1, GRIN2D, ZSCAN31, ADAMTS2, H4C12, ZNF143-AS1, CYB561A3, R3HDML-AS1, ENSG00000224764, LINC00964, LOC105375743, HSP90B1, GSTZ1, SEPTIN11, FGF7, AC084357.2, NOP10,
INAFM2, OR55B1P, ENSG00000233246, CHFR, GNE, CHMP1B, MEF2C, ZNF724, CRIPT, ADGB, FAM78A, ENSG00000234863, AVIL, PDGFC, TP53I3, ARMCX1, SESN2, AC096637.1, LGALS1, LOC105371062, CXCL5, SRSF2, PLEKHB1, AL392183.1, MFSD6,
INPP5F, RPL21P2, ARPIN-AP3S2, AL160408.3, CBR3, ZNF425, AREG, C19orf48P, AC106791.2, CPTP, MIR148A, NEDD8-MDP1, MORN1, GIPC2, SCUBE1, AKAP1, ARHGEF2-AS1, MC3R, ZNF488, PITPNB, LHX6, PRMT7, ZNF295-AS1, ENSG00000211643, ENSG00000254427,
BLOC1S5, AGBL3, MAGED1, EEF1A1P36, RASSF3-AS1, NUP50, SCMH1-DT, SCLY, ARRDC1, ACTB, ATP6V1C2, KCNK6, ENSG00000273291, TBC1D30, ENSG00000259322, DGUOK, ANKMY2, ZNF260, ENSG00000233108, ENSG00000260000, PRDX1, LOC100288637, XPNPEP1, TYW2, ERGIC1,
EIF3IP2, ENSG00000266907, KCNK1, CRYZL1, DNER, CHSY1, AL360270.3, ENSG00000255254, AC010328.1, TBC1D2, KDM1A, PER2, MAP3K21, MCM3, ENSG00000239332, AL158152.2, EIF4EBP1, ENSG00000257125, GPR143, BMP8B, ENSG00000266441, MTA1, PSORS1C1, ZWILCH, REEP3,
FHAD1, LOC124903667, CLEC16A, ERMARD, AC025283.2, AC128709.1, IDI1, MIR6860, ZFP30, CR2, AC023509.3, AL157400.3, ENSG00000275372, NIFK, NUTM2B-AS1, ENSG00000226693, RAPGEF1, DNAH7, GAN, GLUL, TNC, ELN, EEFSEC, RC3H1-DT, IQCH-AS1,
ENSG00000251569, LCK, AC126175.2, LINC02897, LNPK, MIR1258, CSRP1-AS1, SIRT3, C18orf54, TMEM213, MAX-AS1, RN7SKP241, VAV1, FAM88B, ZSWIM8, MOSPD2, TMEM63C, LINC00472, APPBP2, AL133329.1, NEMP1, LRIG1, UNC93B1, RNY4, CEP152,
RIPK2, ENSG00000233708, LOC100128093, CCDC152, VPS37A, TTR, AC112907.1, ENSG00000214145, TJP2, UBE2V1, RCBTB2, RNA5SP463, UTP6, FBH1, RPL23AP8, VTN, SLC44A3-AS1, ENSG00000271538, LINC02090, ELK1, AC016813.1, MIR607, MTM1, AL138995.1, AC243585.2,
ZNRD2, SLCO3A1, RN7SKP244, ENSG00000125695, CCHCR1, AC008269.1, CLCC1, FAM86MP, ACOXL-AS1, BAG1, ACP7, MRPS28, RPRD1B, SYNJ2BP, SPINK5, CDK5RAP1, AASDHPPT, ENSG00000257155, TMEM156, PCGF3, CD24P5, INF2, PROM1, AC022166.2, ADCK2,
MLPH, WDR19, YEATS2, MORF4L1, LILRB2, PRKD3, TMEM38B, MAT1A, ATXN7L1, GATAD2B, RNF43, CCDC125, ENSG00000213560, TCOF1, KDM5C, ERCC6L, SPATC1L, MED27, ENSG00000272752, FARS2-AS1, CTR9, CCDC51, SLC45A4, GATA3-AS1, ENSG00000251363,
AC127496.3, ISYNA1, NEK9, TSPAN13, RPL37P24, ADGRG7, AC245100.1, ALDOC, NFX1, MIR5089, CHMP4A, RHOD, CXCL1, RN7SL105P, ADO, SEL1L, DNAJB5, ENSG00000275634, FABP1, AFF1, TAFA2, LINC03052, OXR1, LINC01816, RSAD1,
ENSG00000254233, SPTLC1P4, CAND2, IRF6, AK6, SCP2, TUBB, CWC25, BMP2K, AC099524.1, NFIA, CDH13, UBE2D3, H2BC26, ENSG00000228956, EVI5L, ZBTB17, ENSG00000238287, ENSG00000176912, FANCG, PCIF1, RINT1, AC022431.1, GLYATL1-AS1, AC026191.1,
ZNF174, MSC, IL6ST-DT, RNA5SP243, E2F7, A1BG, CFAP119, RABL6, PNMA1, SNX1, F2RL1, SYK, NDUFA12P1, CNR1, ENSG00000224100, ENSG00000246898, BCOR, SUGP1, MAN2B2, ENSG00000234494, SNAP29, ZC3H12C, ANAPC7, TMEM132A, GOLGA2,
PPIAP68, AL513165.1, CD99, AL031665.2, RN7SKP97, GDPD2, ENSG00000260345, LONRF1, PCDHA4, AC124067.4, NIT2, AL034548.1, DPP4, STYXL2, GON4L, TSR2, ANAPC1, ZNF205, ENSG00000232912, TMEM50A, YAE1, RNY3P7, NHLRC1, PTH1R, ARHGAP44,
ENSG00000149557, MAP2K6, CFAP276, BID, TIGD7, ENSG00000197182, ROR2, NKG7, AMER1, AC073486.1, MAGEA8, ENSG00000252787, STING1, NKD2, SPTA1, AC105935.1, MIR6090, INTS13, AC103702.1, EXOSC8, LNPEP, RNU6-841P, CIAO1, IGHVIII-5-1, TRAF3IP2,
BTNL9, H2AC8, FASTK, KCND3, LGALS9, AC023347.1, FOXO1, LOC124904963, DSEL, ENSG00000236514, ENSG00000255966, ENSG00000260290, ENSG00000199523, ENSG00000275688, NOP53, RPL7AP61, CA14, TAB3, PSMD12P1, FPGT-TNNI3K, GLB1L3, SLAMF6, ZBTB49, AC064834.1, RPL28,
CDC50B, ENSG00000213888, DISP2, GAPDH, BLOC1S6, POLR1A, SH3GLB2, SLC25A30, RPP30, MBD4, AP001178.1, COL23A1, MIR3939, AC068580.1, LSP1, CPNE5, BTBD7, OR10B1P, SUGT1P4-STRA6LP, YLPM1, ENSG00000213561, LINC01665, ARL2-SNX15, TNIP1, MINDY4,
FAM53B, AL513314.1, RNU6-672P, SLC39A8, SNX17, COPZ2, ENSG00000227713, AC053503.5, CYB561, LOC124900463, SORT1, DARS1, ENSG00000279767, NUDT15, SFSWAP, PLGRKT, ABCG2, RECQL, TPP2, DOHH, MTRES1, EOLA1-DT, AP003392.4, DMGDH, SRBD1,
SLC7A8, CHCHD2P1, SIPA1, ENSG00000255432, RRAS2, FNBP4, MFSD12, UBE2N, FTCDNL1, TNRC6A, MTREX, ENSG00000272205, KPNA6, SLC39A13, COL9A1, ABCE1, SUSD6, IMMP1L, UBR3, NME5, SOX3, TERF1, ZNF584, LEF1-AS1, PLSCR3,
HS3ST3A1, KLHL26, F12, H2AZP7, AC008268.1, BCORL1, MUC20, IZUMO1, LIN7B, ENSG00000275645, ENSG00000280403, C1orf21, ADGRE2, PCED1B, ORMDL2, WDR38, AGPAT3, ENSG00000225063, AKTIP, MIR548D1, TSPAN10, ZBTB33, WDR46, AC092143.2, ENSG00000213999,
CHCHD2, IREB2, ZRANB2-DT, ENSG00000242387, CCR7, GSPT1, TFE3, PRR15L, PXT1, ETNK2, COMMD6P1, ENSG00000257599, ANKLE2, ENSG00000233720, LYRM7, PPP1R13B-DT, BOLA3-DT, LOC124904478, ENSG00000223508, ENSG00000238168, RPLP0, RCHY1, TM2D3, BRAP, SUGT1P3,
PITPNA-AS1, WDR17, RPS3, ENSG00000237864, PLAUR, OLIG3, LENG8, DHRS4L2, CAPN12, ENSG00000242797, RPL35P5, TMPRSS3, RNA5SP353, CRYBB2P1, CKS1B, ATP6V1H, PAWR, CLEC4OP, RAB32, IGLV1-51, ENSG00000255125, NHEJ1, NEMF, RIPOR2, ZSCAN18,
LOC101929470, ENSG00000232908, KREMEN2, EGOT, SRPRB, TRIM3, ENSG00000262302, IGF2BP2, AC025271.3, PTPN22, AC020908.1, TEAD1, EEF1AKMT2, AP001198.2, RBM20, LINC01778, ENSG00000242073, ZFAND6, WDR53, TCN2, AL160313.1, ABHD14A-ACY1, HIVEP3, FN3K, PRODHLP,
DYNLT1, SARNP, MUCL3, CDCA5, ENSG00000231909, ENSG00000225138, KNL1, RPL26L1-AS1, LOC100652758, ABITRAM, RPS9, ENSG00000259350, ENSG00000177822, TLE6, RPS4XP16, REXO1, MZT1, AC092119.3, LRP8, ZNF12, ACIN1, SNED1, AC010319.5, STAR, RAB17,
GOLGA6L17P, GARIN1A, SOX13, INTS14, RPRD1A, ENSG00000229291, ENSG00000234445, SLC22A17, ENSG00000229399, MROCKI, ENSG00000223962, ENSG00000256646, HARS2, AC023813.1, AC022634.2, CD274, AC079906.1, LOC105372126, SP110, PFN2, AC231533.1, ENSG00000198948, MTPAP, ZNF182, ARRB1,
RABGGTB, CTSB, ENSG00000273179, PDZD2, ENSG00000249846, AC026765.2, ENSG00000235021, NSG2, MRPL4, RNF225, SNHG4, ENSG00000232627, CPQ, GDPGP1, ANKRD63, RN7SL471P, NT5DC1, RNA5SP393, ARF3, SLC7A6, HP1BP3, SLC35D3, SSTR3, AC012640.1, PDCD6IPP2,
ENSG00000230243, ENSG00000258959, STX7, IGSF10, MIR638, GSPT2, MT2A, MAN2A2, AC073263.2, GFOD3P, SLIRP-OT1, DDX25, FLVCR1-DT, ZC2HC1A, ENSG00000259060, ATP11B, ENSG00000235189, KRT8P52, MYH11, EIF3G, SOCS2, ENSG00000262140, AC010735.2, ENSG00000219993, HNMT,
PSMD11, SH3RF2, MARCHF6, TMEM54, CIDEA, AL136141.1, ENSG00000230098, ZKSCAN2, CENPH, ENSG00000248290, RNF227, SOX11, APOF, ENSG00000237141, RELA, CEP135, SPEN-AS1, ENSG00000231207, PRAC2, ENSG00000231715, MYO6, CACHD1, AL365181.1, TEX46, RPL7L1,
ENSG00000228037, KIF5A, ENSG00000249773, LDLRAP1, GPX1, ANKRD11-AS2, RBKS, CCL22, DGKD, BKGD, HCG11, DLGAP5, LUC7L, KRT23, REXO2, GRSF1, CDR2L, RSBN1L, MRPL13, ENSG00000255239, ENSG00000268784, RPAP3, DNMT3L, BLTP3A, ACO2,
NSUN2, IDUA, ZNF396, TMEM161B-DT, CPNE4, MIR4258, MAIP1, GRK2, ZNF8-DT, SNRNP200, ENSG00000256248, LINC03122, RNU7-167P, BTBD1, ABCA1, NFE2L1, ENSG00000267532, HNF4G, LOC124901582, MIR6809, SETD1B, RNU4-1, PGC, JAK2, AC120024.1,
ZNF138, AMN, TTC7A, SUV39H1, TBCD, ZNF233, ID2, AL157400.5, PRICKLE2, ENSG00000226747, DCAF17, ITGB4, LOC124904613, ENSG00000273249, TRMO, SAMD8, RPL19, PCSK1, MIR181A2HG, ENSG00000205361, CNST, MST1, TSPEAR-AS1, TRIM6, LINC03099,
AC005005.3, CDK20, TRIM8, CHTF8, GADD45GIP1, AKAP8L, ACOXL, YKT6, SRI, EXOC7, NUDT13, LAX1, NR4A2, ENSG00000236190, HNRNPAB, FAXDC2, ATG4B, SRARP, DCUN1D4, SIRAL2, PHKA1, INA, ENSG00000236123, PACRG, AL020996.1,
MIR4645, CDH22, ENSG00000214646, CRMP1, MOV10, GALNT14, HIGD2A, ENSG00000183929, LINC02265, RRAGD, NFYC, ZFY, PON2, RNA5SP392, ENSG00000267084, APIP, GLG1, TMEM14A, MUL1, HDHD5-AS1, CAD, SNRPE, FAM174A-DT, AP3D1, ZNF45,
ENSG00000268744, ENSG00000225447, HGD, TEDC1, VPS37C, POMT1, TMEM170A, ARSB, CTNNBL1, ELOVL5, PPP4C, LINC01097, ENSG00000279212, MAP3K12, HNRNPA0, TP53RK, RPH3A, RAB31, SCAND3-AS1, BRAF, CPNE1, MITF, SEPTIN10, ENSG00000260219, AL133245.1,
MISP3, TTC39C-AS1, ENSG00000280734, MYOM3, UPP2, SBNO1, ENSG00000255088, MUTYH, MPHOSPH8, NAE1, AC015802.5, AKIRIN1, EP300, CD83P1, TAF3, AC013549.3, CEACAM7, BLNK, AP001062.3, RPE, AC007601.2, ENSG00000224318, BZW1-AS1, TIMM44, PPP1R3A,
AC087190.2, FRMD8, ACTMAP, RNF149, LRRC20, TTC23L-AS1, SRSF4, MSRA, PRR14L, AZI2, LILRB4, LINC00261, AC124944.1, AC011498.1, LILRB1, MIR4452, C1GALT1, AC017015.2, GPR142, PIGB, TF, PLA2G12B, LOC105371083, TMSB4XP4, ISG15,
DAND5, DIP2B, ENSG00000229087, AC026803.2, LINC01990, ENSG00000273047, CENPV, GALNT13, AC068790.9, SOHLH2, MAPRE3-AS1, FRMD3-AS1, AC005828.3, AL390760.1, ZNF24, ENSG00000269388, ENSG00000257808, ENSG00000259925, EPHX2, MCMBP, KAT2B, NSMCE4A, SLC6A16, ENSG00000264066, COX7A2L,
LINC01979, HUNK, Z99758.1, MIR4733HG, CKLF, CEROX1, UHRF2, RNPEP, PPP1CB, SLAIN1, TRRAP, SFT2D1, UQCRC2, HNRNPLL, LINC01998, SPMAP2L, TRMT112, MYO18A, CATSPERE, RPL23AP7, AC012560.1, MYEF2, RPS6, ENSG00000279128, WDFY2,
BHLHE23, AL357315.1, ZIM2-AS1, ISCA1, ERV3-1, CCDC57, POLR3H, FICD, AC135048.3, ZFR2, SREBF2, ENSG00000231802, GALNTL5, AMPD3, ENSG00000279253, KRT7, LINC03189, GNB3, NAPG, SNORD116-10, AC087362.2, RASSF5, GK, NFATC3, AGFG1,
CISD3, CBX2, CSPG4P13, LINC02475, C22orf46P, SLC7A4, IKBIP, STMN1, DEAF1, CAMK1D, GRPEL1, FSAF1, RNU4-12P, IER5, B4GALNT4, EMSY, ENSG00000219274, CCNE1, SNHG26, AGBL2, CTNND1, ZNF670-ZNF695, RIGI, EMC7, LINC00612,
GRPR, ENSG00000196114, KLRD1, CDHR2, ENSG00000226510, CHD6, CRYZL2P, GALK1, ZMIZ1, ENSG00000237349, IGLV3-19, TIMELESS, ENSG00000279576, TNFRSF1B, FAM120A, LAT2, TRAV6, ZNF251, ABHD4, LOC107986448, SNIP1, PITPNM1, AL590133.1, PRAMENP, MICALL2,
CNN3, SBK1, UGT1A6, PTGES3, AC024267.6, KRT8P12, ENSG00000272772, SAE1, FOXO3, IL17RE, ENSG00000270393, ENSG00000263343, ENSG00000182621, UBL4A, ZMYM3, LOC105379350, AACSP1, AL590648.2, RNU6-806P, XRN2, HID1, PDE6G, ATXN3, CALML4, LINC02288,
PIMREG, LOC101929073, ENSG00000197943, TLR6, CYP26C1, RALGPS2, CCZ1B, AC009097.2, AC090630.1, CEP68, ZNF286A, ENSG00000271938, ZNF628, ENSG00000279631, ABCD4, ENSG00000246560, AC067751.1, OCRL, AL592494.2, GSR, ENSG00000235993, S1PR4, FAM171A2, UVRAG, PHF21B,
FGF14-IT1, ENSG00000258982, ATP1B2, AL139099.4, ENSG00000275386, ENSG00000159239, ENSG00000205622, RPS6P10, NGRN, SETD5, ALG6, ENSG00000222024, RASSF7, AC107976.1, AL162595.2, AL357054.3, CAPRIN2, ENSG00000275011, FOXRED1, IRF8, TRIP6, TMEM18, ENSG00000273571, NIBAN3, ENSG00000279957,
ZNF830, PPP1R13L, DNASE1L3, MLANA, COA7, SIX2, DNPEP-AS1, ABCC10, ENSG00000267265, AC245052.1, CAT, SYNM, FOLR2, ADAMTS4, LZTS3, LINC02901, USP24, PDPN, AC067930.3, UBE2E2, LINC02710, TRABD2B, ENSG00000232727, ENSG00000280303, TENT5B,
NOG, ENSG00000255508, IGSF23, ENSG00000279693, ARX, SPIB, MYC, FKBP9, SLC13A4, APOL1, ELP2, ZDHHC18, SLC29A4, EOLA2, KDM6B, FAM135A-AS1, LINC02831, H2AC25, FO704657.1, U8, ENSG00000253653, AC009495.3, HSPA8, SPPL2B, EVC,
FAM86HP, ABCA8, MIR3681HG, H2BC9, LORICRIN, FEZ2, CNIH2, NIPSNAP3B, TBCA, RPS16, HEXB, YAF2, CFAP184, IL1A, RIOK3, AL023806.2, KCNA2, PSMD3, HOOK3, ENSG00000260735, ENSG00000254583, DPY30, BMP8A, AC087521.3, AP003064.2,
ENSG00000225675, AC084809.1, UBC, ZNF771, SETBP1-DT, BACE1, ENSG00000232354, ZNF337-AS1, SEC61B, PAX8-AS1, C3orf80, ZNF717, SELE, ENSG00000253823, PPP3CA, CGN, LINGO1-AS2, LINC03033, CRLF1, MSLNL, FNIP1, EFHD1, ACVR2B, ENSG00000228323, TMEFF2,
PREX1, ENSG00000223813, TMIGD3, YES1, ZNF70, LOC100506271, CD34, TAGAP, ENSG00000260338, STAM, INTS1, FGFR1, RBM26-AS1, ENSG00000241690, CLSPN, OTUD3, EGLN3, ENSG00000268133, ZDHHC4, ERP27, ENSG00000276058, CAMSAP3, ENSG00000279491, GNAI1, KIAA1143,
SORBS1, C1orf198, CACNA2D3-AS1, RHOXF1-AS1, RPL5P34, RN7SL713P, Telomerase-vert, SEC23A, IFT20, ENSG00000261831, RNF103-CHMP3, ENSG00000250644, HLA-DOB, MEA1, PDE11A, ENSG00000254271, RHBDD3, THYN1, ACTL6B, ENSG00000223546, ZNF195, NKX3-1, BCYRN1, PEX2, LINC02104,
IDO2, KLHDC7B-DT, ENSG00000254871, ZNF436, MRPS16, GATA6, HDAC9, P3H3, ALG10, MRPL53, RAD54L, RAB4A-AS1, C17orf67, WDR7, RNA5SP304, ENSG00000277269, SH3GL2, RPL30, SVOP, AC007250.1, CNGA4, AP001062.1, AL139099.1, LYL1, LOC105370969,
DUSP4, PAN3, AC008443.4, KRAS, JOSD1, SARDH, YIPF5, SLC26A11, IPO11, ORMDL3, ENSG00000214283, MRTO4, MGAT4EP, ENSG00000259342, RPS25, AC023043.4, CAPN10, AP004609.1, OR1X5P, CTXN3, TRIM36, GTF3C2-AS2, AC003043.1, AGTRAP, ENSG00000278993,
LINC01867, ENSG00000260682, VAC14, NOSIP, ENSG00000213987, ARHGAP28, ARHGAP10, SPOCK1, TRBJ2-1, ENSG00000249956, RHBDD1, COIL, RPP25, HMGXB3, PLPP3, SUPT16H, ALKBH7, ENSG00000205976, TMEM161A, KLC3, CSF1, DDX47, KRABD4, ENSG00000233352, XG,
ENSG00000223620, GPR158, ENSG00000215154, LVRN, GPRC5D-AS1, AC010719.1, ENSG00000229421, ENSG00000213962, THBS4, AC010632.1, AC008440.3, AGO3, LPGAT1P1, TIMM21, ENSG00000279329, NDUFS4, ARFIP1, PGLS, AC083843.2, NFE2L1-DT, GAB4, PITX3, LTBR, CA4, ENSG00000224579,
RHAG, SNX10-AS1, ATP5F1E, AC243773.2, KYAT1, UBXN2B, ANO2, RELB, OR10AH1P, KLF9, PATL2, ENSG00000259467, AKAP5, DGKQ, ENSG00000231711, LOC124900375, PRIM1, SLC22A10, FMO4, EML1, ZNF26, ZNF571, ENSG00000237126, GUSBP2, TIE1,
OR7E18P, ENSG00000251680, ENSG00000256164, CCT6B, MSX1, TEPSIN, ENSG00000224232, ENSG00000184414, ARMC7, OR51I1, WWP1, ENSG00000225880, ALB, NT5M, H2AC10P, TSSK6, GGACT, ENSG00000279106, CPNE2, RPS2P51, LINC02538, CSTF3, PCNX4-DT, AC103879.1, MPIG6B,
TBPL2, HSPA4L, FAM110C, TRGV7, WLS, UBE2L3, NEK6, UQCRFS1-DT, ZNF20, ANKRD20A11P, GJB7, SRGN, ENSG00000233483, ZNF592, CENPW, SRD5A3-AS1, INPP4A, ESRRB, NDE1, LAMC3, SMTN, AC116036.2, ARHGEF37, ENSG00000226477, KIAA1671,
EIF4H, FAM110A, CDH20, SRP9, ENSG00000267179, MIR3936HG, EHD1, WDR82, RPL34P12, MIR302CHG, ZFYVE28, ENSG00000233480, LINC01465, MIR381HG, FAM110B, RCAN3, AC106028.2, ENSG00000228146, ENSG00000213160, UBE2V2P4, AP001116.1, CFAP57, EMC8, R3HCC1L, ENSG00000205534,
AC074286.1, ENSG00000258815, CALM1, PGLYRP2, MED22, HEY1, HOXD1, ZNF420, MCL1, RASL11B, ALDH1L1-AS2, DHX15, AL391069.3, NBPF15, TCEAL8, MAMLD1, MTERF2, ZCCHC10, NAA25, CHKB-DT, RPL26, MIR4536-1, LINC02893, ENSG00000270434, LINC03015,
C11orf97, B3GLCT, AC003102.1, HLTF, LPP-AS2, CCDC85C, ENSG00000239969, PLPP5, ENSG00000259242, ENSG00000231188, PTP4A2, PLCD3, LRRTM1, ANAPC15, ARHGAP45, AC027682.5, IGFBP4, ENSG00000262831, PDGFRB, ENSG00000215440, PRR29-AS1, RPL31P28, PGBD1, RABAC1, IDH3G,
SLC7A6OS, LINC03146, SSTR5, TXN, PEF1, ARHGEF11, AL500522.1, UTP15, AC005625.1, RN7SL79P, RN7SL567P, FRG1CP, HS6ST3, H2AC17, DEPTOR, EIF3M, GJB2, TMEM67, LINC01736, APOE, SPATA6, LAMB4, POLB, INTS7, LINC02363,
GCDH, AC009118.2, CLUHP3, ENSG00000283151, CELF5, CREB1, MGAT5B, STX19, PDGFRA, ENSG00000236616, SNX27, PRPF38B, AC011352.1, ZNF354A, ENSG00000258529, PLA2G12A, SLC1A1, ENSG00000233766, AL672277.1, MRAP2, B4GAT1, ATAT1, ENSG00000256902, ZNF200, ANKHD1,
AC023983.1, ENSG00000254554, ENSG00000223485, PIGA, CDC37L1-DT, C8orf44, TTC27, ENSG00000233021, ENSG00000259425, ESYT3, SNORD95, NAA40, SMOX, FDX2, HSD17B6, FRMD5, RNY1, MOCS2-DT, LXN, TTC36-AS1, STMN2, TXNDC15, C6orf52, MAGIX, PLXND1,
ELF1, THUMPD2, ENSG00000230438, FGF8, TMEM220-AS1, CHST14, POLR2L, PRAF2, POC1A, AL360268.1, VPS35, AC008738.5, MIR193A, PITPNA, ENSG00000260488, GPR78, ABCG1, ENSG00000271888, HTT, INPP4B, DPPA2, IGHMBP2, TPRKB, PSG6, ENSG00000274798,
UNC5B, ENTPD5, AC092336.1, FAM168B, ENSG00000224616, TMEM95, MEST, ENSG00000218173, AL096828.1, NAB1, ZNF75A, ST8SIA1, ZNF354B, HPN, FAM220A, CETN2, ZER1, DHX38, C2orf69, LINC02984, CHMP1B2P, ZNF732, FKBP1A, ZP3, ENSG00000256417,
AEN, RPL6P1, WDR89, DUSP16, POF1B, NR2F1-AS1, SNORD13E, MEIOB, TMEM212, CHN1, GYS2, SAXO5, CAPS2, DCTD, RPL21P92, TAB2, PFKFB3-AS1, ALPK1, AC037441.2, EPC2, ENSG00000269646, LOC101927143, AVPI1, GLA, SPEG,
PCOLCE-AS1, ITPKC, MIR5002, IPMK, ROR1-AS1, CDKAL1, BCAT1, LTB4R, KLK2, LRRCC1, ENSG00000280003, COMMD9, AGMAT, ENSG00000258674, RNF38, MAP3K2-DT, MC1R, LRIG3, CD93, RNA5SP84, ENSG00000254673, AC242426.2, FHIP1A-DT, LINC01756, SLTM,
INPP1, NHLRC2, TCF12, B4GALT7, BARX1, ITFG2, ADGRB2, ACP6, KLHL24, XYLB, RPN1, GATC, DHRS13, SNCA, SPRY1, SEPTIN7-DT, PGS1, ERMN, HERC3, ZDHHC13, TMEM37, CATSPERH, RN7SL555P, CCDC74A, WDR47,
EPHB1, UBE2Q2P13, LINC00668, LINC02965, ALDH3A2, LOC107985688, GALNT1, RRS1-DT, SPAST, RNASE1, AJUBA, MOB1B, NOP9, CROCCP2, LTK, GNB4, POFUT4, MIR5588, LINC01524, LINC02925, DCAF4, PEX14, U2AF2, STK32A, MAFA,
ENSG00000267312, DZIP3, RN7SL444P, RPS24P12, ENSG00000267598, SNX6, ENSG00000224080, LINC01485, SP4, KIR3DX1, GLTP, AC044802.2, URB1, KCTD13, RPL26L1, NOP58, PPP1R14B-AS1, AC016876.3, ENSG00000130703, AUNIP, MTRR, ENSG00000256748, UBOX5, SMPD4BP, AC096588.1,
LOC124900562, LOXL1, NANOGP8, ENSG00000250771, SMIM5, IL22RA2, PLA2G1B, AC026495.1, ENSG00000258017, ITGB7, LIN28B, NFE4, HID1-AS1, SYT3, CRB3, AL035416.1, ENSG00000256632, AKR1A1, IMMT, SMIM19, ARMH3, ENSG00000259580, ZNF542P, NLGN1, ZNF155,
EIF3E, CSRNP3, FNDC3B, ENSG00000267676, FCRL4, TRBV20OR9-2, AGPS-DT, DCPH1, AKT1, C12orf75-AS1, RN7SL117P, MT-ATP8, LYPLAL1, MVB12A, ENSG00000233547, RAP2C-AS1, UCHL1, ZBTB22, ADI1, ENSG00000259241, TNFRSF10B, MIR3199-2, AP001107.3, GMPS, MAEA,
RFXAP, CDPF1, ENSG00000260018, ENSG00000262408, CMARR, ENSG00000218586, LOXL4, SEPHS1, MIR3922, ZNF774, ESD, ENSG00000268870, AASDH, PPP1R3D, GRID2, ATOSA, ENSG00000226212, KCNK5, AADACL3, KHDRBS1, ZNF791, ENSG00000271362, HIP1, ANKRD22, IGSF21,
ENSG00000244301, CZIB, ENSG00000279672, ENSG00000279983, AC106028.3, HOPX, CCDC134, USE1, MYH9-DT, IPCEF1, PKN2, C2orf92, TFEB, MORN4, MYCNOS, BDH2, LOC102546299, P3H1, GLCE, ZSCAN12, ENSG00000231160, ENSG00000235361, MYSM1, ABHD17B, LINC02889,
KLHL3, PUDP, PPP4R1, ENSG00000261730, PLCH2, COQ6, CENPBD1P, ENSG00000271343, DDX59, AC004672.2, ENSG00000132204, ENSG00000260233, ENSG00000253801, ARHGEF10L, MUC17, AL031123.2, NCSTN, RNU6-864P, XRCC1, AC093766.1, APCDD1, ENSG00000274836, TRBJ2-4, WRN, RAP2C,
KIN, BLTP3B, HCCS, FAM185A, ADAMTS3, H1-3, LOC729732, DNAAF10, RNU2-45P, TOMM40, CCNK, AP001267.4, CSGALNACT2, ENSG00000282960, ARHGAP21, NPC1, SH2D3A, COG5, ENSG00000227110, EPB41L4B, MED9, LOC100419318, TMEM150B, ENSG00000262420, ENSG00000215790,
AL590714.1, MOV10L1, MAP3K14, OR52B2, HSPE1-MOB4, RNA5SP198, IL20RA, FBXL15, DMPK, ENSG00000237194, PIGX, TRPM5, ENSG00000228196, ENSG00000273433, MED30, ENSG00000278773, AC012467.1, AL390195.1, APOC4, C19orf33, DNAJC24, NAGPA, LEF1, AL161668.1, RN7SKP68,
PTGS2, ATP5MF, ABLIM3, ZNF460, ADGRL2, HERPUD2-AS1, LDOC1, CYBB, AL353581.1, CDKL2, RYR1, ENSG00000236442, ARFGEF1, ABRACL, IFITM10, ORC4, AMT, ZNF594-DT, UTP14A, MIR4500HG, LINC01886, ENSG00000233516, IFIT3, ENSG00000279259, KYAT3,
MIA2, RBSN, RAB37, HOXC10, AKAP2, PYGM, CDYL-AS1, LPAR4, MIR219A1, FRMD3, PIAS4, ENSG00000259301, AL392172.1, KRTAP10-5, QTMAN-AS1, AURKAIP1, PRDM1, CXCR4, JAKMIP2, MB, CGB1, SYPL1, ENSG00000269547, ENSG00000254692, P3R3URF-PIK3R3,
SLC35E2B, ATP1A3, MTCO3P12, ALDH1L1-AS1, CAMKK1, STX12, TMEM238, LOC124903031, LRRC42, ENSG00000253590, AC127496.5, PCSK5, ZDHHC6, ARTN, MIR193BHG, CFAP298, ENSG00000259546, ZNF680, KCTD10, ENSG00000275784, SFRP1, CKAP4, CHI3L2, ACAD8, ZFP2,
GP6, RNU1-52P, RNF168, IDH3A, AC016586.1, ENSG00000264187, AC118754.2, NUDT4, CLDN7, RNU6-1196P, C2-AS1, ENSG00000225851, ENSG00000234261, CSTF1, SLA2, SETD2, RNU6-1169P, ENSG00000258941, DSTYK, MTCL2, ATP6V1E2, ENSG00000260678, DPF1, H2AC14, CAPN1-AS1,
RN7SKP118, PALM2AKAP2, MNAT1, ENSG00000225935, AC011500.3, AC109495.1, ZNF721, TMT1B, AC147067.1, SNORD43, AL139383.1, ENSG00000236751, TFDP2, ICA1L, ANTXR1, ORC5, SNORD70, MTRES1P1, KRABD1, AL391834.2, TMEM100, IFT88, LOC100421775, ENSG00000264373, PTPRD-DT,
ANG, ENSG00000270269, WDFY3-AS2, PEX6, NLRC5, RND3, BCL2L13, LINC00173, NGFR, DISP1, ARID3A, AC020558.1, GLI4, THAP11, AC105105.1, VMA12, RPSAP31, CSKMT, FIZ1, USP25, TMX3, ENSG00000267737, CINP, B4GALT1, DRC12,
IPO9-AS1, ATXN7L3, ARRDC3, ENSG00000280453, MTX3, PCAT7, PLEC, ATP5PO, GAR1-DT, ITGA10, ART1, FAM241B, DNAJC22, GATD1-DT, SIGLEC10, ENSG00000237127, FAM53A, ENSG00000204183, RIBC1, ENSG00000235689, SLCO5A1, EOLA2-DT, ZNF668, BCAN, LINC00240,
MED10, ZFAND4, SPRY3, CLTB, LOC100128059, SLC35F2, SGMS2, EXOC6, C11orf71, ZNF284, RFPL4B, ENSG00000273586, COXFA4L3, UPP1, ABHD3, CNOT2, ENOX2, GNL2, PIK3CG, ENSG00000255136, RHOQ, PHKG1, ENSG00000230515, GPR156, FAM178B,
MEX3C, OR52Z1, LINC00520, ENSG00000249330, METTL22, MTHFD1, FST, RAB11B, TRIM61, MOSPD1, RPL23AP11, DRAM2, EHHADH, DYDC1, AC048341.2, CCDC157, CCT3, ENSG00000226419, ATP8B4, RNA5SP431, UCK2, ENSG00000246334, SLC6A4, ENSG00000201423, ENSG00000279579,
ETFBKMT, DCAF8, MAPK3, AC106873.1, ABCC6P2, TAFAZZIN, SLC4A1, GEMIN7, TSHR, ENSG00000258665, NALT1, TSPAN9, MT-ND4L, CATIP, AC233992.1, DCAF12, MNX1, SNTB1, EFEMP2, KPLCE, PDZK1, RPS14, E2F3, NTSR2, BIRC2,
CCNL2, TRIR, AC103952.1, KDM4B, CDX2, AC092120.1, SOX5, ENSG00000260899, PPFIA2-AS2, KCTD8, PTPRR, HIGD2B, DNAH5, OAT, SGO1, ENSG00000265028, RPL36AP27, ZNF595, MBOAT7, MOCS2, PRDM11, RN7SL494P, RTCB, LINC00383, STRN3,
ENSG00000269139, ZNF837, DPY19L3-DT, ENSG00000259786, ENSG00000236008, THBS3-AS1, ENSG00000237848, BRD3, ENSG00000202360, PTHLH, USP14, ENSG00000229167, C1QTNF12, TAF1B, AL157938.2, SF3B4, MIR7-3HG, P2RX3, LINC02518, KLHL25, ASCL4, ENSG00000256861, CASP9, PCSK1N, IL17REL,
JMJD8, AC012307.1, ENSG00000283451, AC074257.1, ZBTB44, SUOX, CCDC91, ENSG00000225850, ENSG00000248807, SNORA7A, EHD4, SCARNA2, SPG11, PET117, LSM12, LOC101928450, HAND2, UNC119B, ITGAL, TCEANC2, RNU7-124P, SLC23A1, MIR571, CORO1C, POFUT1,
RNU6-416P, PIGK, FRMD6-AS1, PC, AC112219.2, ZNHIT2, SIN3B, RUNX3, ANXA3, RAN, RARG, ENSG00000259356, PPP2R1A, TEDC2-AS1, ABCB8, TMEM167B, ENSG00000241334, RBMX2P1, SKIL, CASC11, NPAS2, RNA5SP96, ZNF606-AS1, KRTAP20-4, ASAH2,
ENSG00000267905, MXRA8, PMCH, ENSG00000248491, STARD3, ENSG00000236643, MERTK, CCSER2, KSR1, LINC02762, ENSG00000227857, LOC124903670, KRTDAP, AP000944.1, TTC8, TRG-AS1, NAIF1, KLF15, OSBPL1A, HMGN3, ENSG00000275646, LINC02366, ENSG00000267199, SETBP1, RNF14,
C12orf74, TACO1, TMEM64, ATG4A, SNORA15, ENSG00000230899, ANXA1, AL023803.3, AOC3, EP400, ENSG00000253954, SLC2A4, IL18R1, SLU7, RPL27P7, EPS8L3, ENSG00000225416, TSSC2, TARBP1, DNAJB9, NUCB2, SPHK2, NRCAM, ENSG00000264668, AC011511.3,
ABCC2, MIR3173, CTNNA1-AS1, LINC01115, OLFM3, IGLV10-54, ANKEF1, YWHAH-AS1, AL359878.1, AC097103.1, YIPF4, ENSG00000228601, AC118553.1, ALOX12B, ISLR2, H2BC10, ERVW-1, DTNBP1, LRRC63, SLC9B2, ENSG00000249116, ENSG00000231655, RNY4P19, POU2F1, AOC1,
SHROOM2, EID1, MIR6870, TAL1, MAL2, LMBRD2, DRAXIN, AL118522.1, AC024361.3, LINC01823, SH3RF3, GMDS, MAST3, ENSG00000279610, LINC01766, SPECC1L-ADORA2A, MAP4K2, ENSG00000262651, CHAMP1, LYNX1, SELENOM, TRAPPC6A, LINC00690, ENSG00000249593, EDC4,
RABGGTA, COMMD5, MFN2, ABCA17P, ADA, KDSR-DT, POM121, LOC100421257, ENSG00000260498, PSMD4, ENSG00000282922, SMIM24, SNORC, RABL3, ENSG00000230124, MIR5189, CDK3, AC092944.1, LINC01671, IRX4, AF107885.2, TPM1, STRADA, NKAPP1, LDHC,
AC133552.5, AP006621.4, TENT4B, NUSAP1, ENSG00000231292, HMOX2, MOCS1, PCID2, SLC5A2, HKDC1, NDUFA5, ENSG00000232783, DHPS, ILKAP, PHETA1, RN7SL736P, SERPIND1, MRPS14, NOXO1, ALDH3A1, AC078802.1, CD55, DHCR7, RPUSD1, MIR95,
AC246680.1, ASNS, FGD2, RN7SL68P, CDKN2B-AS1, NPPC, HBA1, PBX3, ENSG00000260782, TEX9, ZDHHC17, TEX36, SPC25, AC010997.5, COX17, WWTR1-AS1, MX1, ENSG00000267322, AL445645.1, DLX6, TPRG1L, CD52, ELOC, SNORA44, AC090510.2,
FZD2, ENSG00000243402, CFAP68, SYVN1, ENSG00000198788, WDR45, NUP155, DPP9-AS1, PACSIN1, MCIDAS, ENSG00000254527, MEX3A, SLC43A1, ENSG00000255679, AC133106.1, TLE3, PPME1, ENAH, RNU6-252P, ZNF264, FARS2, ADAMTS1, SMU1, TXNRD1-AS1, ENSG00000280959,
RN7SL760P, EPIC1, CEP350, NAMPT-AS1, DDB1, DHX33, RAB12, ENSG00000170919, ENSG00000267760, RAET1E-AS1, ZSCAN22, INHBE, NMI, AC092068.1, AQP1, TMX2-CTNND1, FABP5P3, CTB-30L5.1, STAB2, Z95114.4, ENSG00000225511, AL732292.2, MIR7974, SLC25A53, EIF2AK4,
ACSM3, CORIN, PARP2, ENSG00000186152, ERVFRD-1, ENSG00000267952, SSBP3-AS1, TRIML2, SNCAIP, CRISP3, NRROS, AL121578.3, OR2N1P, LINC03034, PRAG1, RXRA, ENSG00000282870, IMMP2L, CIR1P3, CBX8, ALDH1L1, NR4A1, MCC, ACBD4, SYS1-DBNDD2,
ACP2, AC007923.4, LRRC78P, DNAAF1, GPKOW, SLC35E3, RNF126, RNU6-534P, PTPRA, AC010320.3, ENSG00000258565, DYM, CEMP1, MGME1, AC124276.1, ARHGEF26, ECM1P1, AFAP1-AS1, ARSA, LNX1, AC100823.1, RNU6-1201P, TRA2B, UFD1, IARS2,
KRT34, RILPL2, ENSG00000268518, CREM, HSPB7, DENND3-AS1, LZIC, ENSG00000260742, IL15, HOXC12, DOP1A, NPPA-AS1, AP1M2, PAPPA, PRDM15, DCAF4L2, FLJ38576, TTC28-AS1, SRSF5, ENSG00000257883, RPS20, TNFRSF11B, CMKLR2, ASB16-AS1, SHISAL2B
